# NONHSAG002625

Organism: Homo sapiens
Source: miEAA, NPInter mature

microRNAs (14):
hsa-miR-371a-3p, hsa-miR-493-5p, hsa-miR-92b-3p, hsa-miR-25-3p, hsa-miR-154-3p, hsa-miR-373-3p, hsa-miR-192-3p, hsa-miR-367-3p, hsa-miR-330-3p, hsa-miR-215-5p, hsa-miR-363-5p, hsa-miR-219a-5p, hsa-miR-92a-1-5p, hsa-miR-384
